# Abnormal circulating thyroxine-binding globulin concentration

Organism: Homo sapiens
Source: Human Phenotype Ontology gene annotations

Any deviation from the normal concentration of thyroxine-binding globulin in the blood circulation.

Genes in whose patients this phenotype was looked for and not seen (1):
- TG (thyroglobulin): thyroid dyshormonogenesis 3 (OMIM:274700, 0/3)

Further genes annotated to more specific terms (1):
- PMM2 (phosphomannomutase 2)

Identifier: HP:0034590
Synonyms: Abnormal thyroxine-binding globulin level
Parent terms: is a Abnormal circulating protein concentration
Child terms with annotated genes: Decreased circulating thyroxine-binding globulin concentration (1)
